# sodium-independent organic anion transport

Organism: Canis lupus familiaris
Source: Gene Ontology annotations
Aspect: biological process
Evidence codes: IBA biological aspect of ancestor; IEA electronic annotation

The directed, sodium-independent, movement of organic anions into, out of or within a cell, or between cells, by means of some agent such as a transporter or pore.

Genes annotated directly (2):
- SLCO2A1 (solute carrier organic anion transporter family member 2A1): involved in, IEA
- SLCO2B1 (solute carrier organic anion transporter family member 2B1): involved in, IEA

Genes annotated directly: involved in, IBA; IEA (8):
SLCO1A2, SLCO1B2, SLCO1C1, SLCO3A1, SLCO4A1, SLCO4C1, SLCO5A1, SLCO6A1

Identifier: GO:0043252
Parent terms: is a transmembrane transport
